Organism: Rattus norvegicus
Source: Rat Genome Database disease ontology annotations
Evidence codes: ISO sequence orthology; ISS sequence or structural similarity

Genes annotated directly (11):
- Mmp9 (matrix metallopeptidase 9): ISO PMID:23185624
- Pex26 (peroxisomal biogenesis factor 26): ISO from CTD PMID:12851857
- Ifng (interferon gamma): ISO from CTD PMID:16319717
- Sod2 (superoxide dismutase 2): ISO from CTD PMID:16319717
- Hmox1 (heme oxygenase 1): ISO from CTD PMID:16319717
- Acsbg1 (acyl-CoA synthetase bubblegum family member 1): ISO PMID:15800013
- Abcd1 (ATP binding cassette subfamily D member 1): ISO from OMIM; ISO from ClinVar PMID:1; ISO from ClinVar PMID:10190819; 2 more | susceptibility, ISO PMID:8048932
- Pex13 (peroxisomal biogenesis factor 13): ISO from CTD PMID:10441568
- Timp1 (TIMP metallopeptidase inhibitor 1): severity, ISO PMID:23185624
- Mmp2 (matrix metallopeptidase 2): ISO PMID:23185624
- Mmp10 (matrix metallopeptidase 10): severity, ISO PMID:23185624

Further genes annotated to more specific terms (2):
- Acox1 (acyl-CoA oxidase 1)
- Pex5 (peroxisomal biogenesis factor 5)

Disease: adrenoleukodystrophy
A leukodystrophy that disrupts the breakdown of very-long-chain fatty acids resulting in progressive brain damage, failure of the adrenal glands and eventually death.
Identifier: DOID:10588
Synonyms: Addison disease and cerebral sclerosis; ALD; ALD (adrenoleukodystrophy); Bronze Schilder disease; diffuse sclerosis; Encephalitis periaxialis concentrica
Parent terms: is a X-linked recessive disease; is a leukodystrophy; is a Metabolic Brain Diseases, Inborn; is a X-Linked Intellectual Developmental Disorders; is a Adrenal Insufficiency; is a peroxisomal disease
Child terms with annotated genes: peroxisomal acyl-CoA oxidase deficiency (1); peroxisome biogenesis disorder 2B (1)
